Organism: Homo sapiens
Source: MSigDB 2026.2.Hs, GO cellular component

Members (7):
DNAJC15 DNAJC19 GRPEL1 GRPEL2 HSPA9 PAM16 TIMM44

Gene set: GOCC_PAM_COMPLEX_TIM23_ASSOCIATED_IMPORT_MOTOR
PAM complex, Tim23 associated import motor
Exact source: GO:0001405
